Organism: Homo sapiens
Source: Harmonizome dataset JASPAR Predicted Human Transcription Factor Targets 2025
Set type: transcription factor
Association: target gene-transcription factor associations predicted using known transcription factor binding site motifs
Measurement: association by computational motif search

Genes (2500):
H4C15, KLF18, PPAN-P2RY11, H3C7, RGPD3, ISY1-RAB43, WDR82, ZNF101, OGFOD1, FMO4, VAMP7, CT45A8, CCM2, LRRC66, MRPL40, DDX49, H2BC4, MORN1, VTA1, COQ8A, SYNGAP1, UTP3, KIAA0825, H2BC12, SLC6A1,
DLEC1, ATG12, ARPC4-TTLL3, LIMS3, ZNF22, DMTF1, IL5, PRR20E, WBP2, PSKH2, KRTAP26-1, NGDN, FBXO8, SLC25A34, NAGLU, GPATCH2L, GDF9, SMC3, ANKRD37, PF4, SLC9A8, METAP1, APOC1, SND1, LSM1,
PDE8B, MRPL13, KRTAP5-11, DYNLRB2, AKAP17A, SLC1A4, CHAD, ERBB2, TBC1D15, LMNB2, SOWAHC, SEPTIN10, CARNMT1, MRPS34, NMBR, OMA1, DNAAF3, FBXL5, VIPAS39, CHCHD5, ATMIN, GTSF1, ZNF483, MFAP1, DGUOK,
WDR24, SMIM26, MMP25, PEX2, COX10, MACROH2A1, RAD18, DDX56, AP3S1, NUDT21, KRTAP13-3, KLHDC10, ZNF175, REPIN1, STK4, SINHCAF, NINJ1, STX4, BUB1B-PAK6, USP40, MINDY3, ADCYAP1, TMED3, ESPL1, TXN2,
KCNMB3, CEP15, OPHN1, ATP5PD, DCLRE1B, BMAL1, NAA60, GNA12, AUP1, HTRA2, CLTB, UQCRQ, THADA, CT45A7, POLG2, CT45A10, TADA3, ZP2, GBE1, PDAP1, MICAL1, ALG8, ACTA2, ADAT2, EMC7,
PGBD4, BANF1, COPS3, BTBD8, CYP7B1, NCBP1, MTMR9, COPE, H3C13, BLTP1, SUGT1, ENTREP1, ARF6, ASCL1, OR8U3, CYP4V2, PIK3C3, EIF1AD, POP5, NXT2, KDM3B, ANGPTL6, PSMG3, GSKIP, ATG2B,
TRNT1, SMIM15, GOLT1B, RECQL, LIN28B, COX6B1, NOL6, C2CD4A, TAS2R43, TOM1, TSLIG1, RBBP4, TRIM6-TRIM34, ZBED1, DHRSX, TMF1, PCDHA4, CRLF2, RPL27A, TRIM66, RAD52, XIAP, RLBP1, AK4, NKAP,
SOCS4, PANK4, COX17, MAPK1IP1L, POTEB3, HASPIN, YTHDC2, ST3GAL6, PDHA2, HIVEP3, SIRT5, MIER1, DNAI4, RAB9B, SF3B4, LBHD1, PRR3, DEUP1, GARIN1B, ATF6, CLEC18A, PANK3, FCF1, AREL1, SENP8,
H1-3, CAMK2A, SHOC2, FYRD1, CAV3, CEP44, SIRPB1, UBLCP1, GPSM2, ZKSCAN5, SIDT1, UGT2B28, CBR4, BAG4, FEN1, DDX50, CFI, NEMP2, GPRC5D, TATDN1, GARIN4, ACSM5, PPIC, CLEC18C, MTBP,
NUP62CL, GTF2A1, GYPE, CEBPZOS, UBASH3B, TAS2R16, SCRN3, CIRSR, HLA-DRB5, CRYGB, SLC23A1, BRMS1L, MOGAT3, MANEAL, ARPIN-AP3S2, ICAM4, SLC12A2, CBX5, TTC4, PMF1-BGLAP, SLC48A1, SRBD1, CMC4, OSGEPL1, UBP1,
SNRPA1, METTL14, PPIL2, EXD2, SLF1, MRPL33, SNX7, HEXA, METTL17, HOMER2, RAMAC, SNRNP27, TTF1, PRKAB1, UGGT1, TCEAL8, RNF185, PMEPA1, NSUN3, DHFR2, MTG1, ZNF787, ZCRB1, SRFBP1, FAM228B,
SF3B6, PJA1, VPS52, RPS18, MCTS2, FTHL17, OR1L3, ASPSCR1, DDOST, GULP1, WDR76, CCDC91, FKBP2, OR2A25, RPL22L1, LIPT2-AS1, RALA, HSPA4, TSKU, RCL1, PDE12, TMEM186, SUDS3, RNASE6, TTR,
HOOK3, EAF1, KRT36, ELAC2, LOC101928965, ADPRS, YDJC, MDH2, ZNF518A, SELENOF, INTS6, MACIR, SUPT6H, LIF, NBPF12, ICE2, RIOK3, DHPS, RGPD1, CST11, PLEKHJ1, NHP2, CLHC1, UMAD1, SPINK5,
PEF1, LRRC37A3, PIGT, UNC45A, CNPY3, IRF5, ARNT2, SKAP1, KIF7, HEY1, DGKA, EIPR1, AGFG2, MBD4, HAO2, RIOK2, SLC25A15, HOMER3, NPEPPS, BOD1L1, PGGT1B, XRCC4, TMEM167A, ERMARD, MOGAT2,
IFNA13, DNAJC19, ANKDD1B, ZNF354C, PTER, NEU3, COX5B, DPM1, MOCS3, GABRA1, ROMO1, TMEM225, OR4N2, BDH2, DEFB119, ZNF235, PEX26, CYB561A3, NICN1, RNF123, ODAD3, WDR90, ANKH, VAV3, TAS2R8,
CACNG1, SHKBP1, DSPP, TRAIP, PATJ, DEFB105B, OR1A1, DPEP2, COX7C, KRT18, SF3B3, SCO1, ZSCAN12, OXLD1, CCDC137, RNF20, BARD1, IQSEC1, MGST1, SULF1, TREML2, HCCS, E2F4, CCDC97, CNOT10,
MINDY4, OSR2, TUBB2B, ANKRD30B, GABARAPL1, GAP43, GOT2, IARS2, FAM187B, UBL4A, SLC7A6OS, PRMT7, IL17RA, CCL16, AOAH, MICOS10, TRMT112, PRDX5, RBM28, RTF2, TRIM26, MPZL3, DDX27, CCDC88C, INTS6L,
FOXN2, TMEM131, HAPSTR1, TMPRSS4, RFPL4B, IP6K1, SMR3B, OR10H3, HSD3B2, OR13G1, SLC13A2, ZNF358, SNF8, CNNM3, ANGPT2, MVP, PARP11, ARL14EPL, MPLKIP, ATXN1L, HSCB, CHEK2, FLII, POC5, SUPT4H1,
TAX1BP1, PLPPR4, H2AC12, DRAM2, CHMP4B, AKIRIN1, NELL2, STOML2, NCK2, OCEL1, SRP9, ZFP3, FILIP1, BZW2, GRWD1, OPRPN, YAP1, CHGA, ST6GALNAC4, ZNF41, CCT2, CCDC77, KDM5A, WSCD1, CDC37L1,
HERC3, VCPIP1, GPC5, SASH3, CLCN2, IL20RB, SLC33A2, ERVK3-1, TRIM29, OR2B6, BRIX1, MT1A, RUBCN, OLR1, MPV17L2, XG, ZDHHC7, PLEKHG7, CPEB3, IL2RA, ZNF384, CCL20, DUT, IKBKB, MPZL2,
OR52B4, TP53RK, OAZ1, JSRP1, BOLA1, H2AC21, SPNS1, MED12, ZGRF1, ADAM23, IFT57, TBP, RGS9BP, KRTAP4-5, ZBED11, COG3, ESRP2, STMP1, PARP15, NPS, MED14, COPG1, GMIP, ZNF547, HJV,
SYCP2, MORC3, RRAGC, POU5F2, ZNF672, CTDP1, POLRMT, CTXN3, MORF4L2, GNAT2, ZNF646, ZNF668, USP3, RNF180, FOXR1, MRPL17, VMA22, PSMC6, CR1, LCOR, ICAM1, PPP1R36, OR10A7, GLYAT, MLIP,
PFKM, SLC35A3, ADORA1, TAF1A, ZPLD1, BUD13, CSAD, ZNF740, SMUG1, LDHA, HENMT1, HORMAD1, NBPF20, NBPF15, NBPF10, GARNL3, TOB2, PMPCA, ENTR1, ESM1, MROH2A, AFF3, PRELID1, RAB24, CSF1,
HDAC11, FCSK, GKN1, PPIL3, PSMB7, GPHB5, SLC71A1, ZNF79, EIF2S2, TRAPPC4, RPS25, SURF1, SURF2, ATP6V1G2, CARS1, YKT6, CEP83, TBC1D25, RNASE7, ZBTB18, RAB43, UFD1, FGF16, ABHD8, KRT85,
PARP1, CPNE1, ZNF506, AGGF1, RNPS1, AARSD1, TMED1, GPC2, NONO, ZP4, ZNF597, MARCHF6, CDC25B, CENPB, IL19, SPAAR, CCDC25, WWC1, AGPS, NFE2L2, ALKBH1, SLIRP, ARHGEF7, MYH2, CXCR2,
PRH2, ACSL4, KRT81, TMEM247, ZNF778, COX20, EIF3D, UBE3D, SLC38A1, DPP9, ZMYND15, ASPHD2, NUDT19, VSIG1, CENATAC, POTEB, TRIM4, GOSR1, OR6C75, NPBWR1, TRAM1L1, REXO1, PPP1R1C, KLC3, TOR3A,
SULT1C4, FCMR, DYTN, CDC27, CHCHD2, TRIP12, CCP110, ZBTB11, EXOC5, UFM1, ZNF497, ERLEC1, TXLNA, STEAP4, MAPK8, LAMTOR1, TOMT, MCM8, NEDD9, RBP3, OR51V1, KLHL8, OR10S1, IRF2-DT, SOAT2,
FBXO31, ZSCAN30, SSU72L6, SPTLC2, AP4E1, FEZF2, TBC1D12, EPYC, EPX, KIAA1143, KIF15, OR51L1, TBC1D22A, RNASEH1, ZNF83, CCDC12, GCC1, HSF5, ARHGAP24, PPIB, CNOT2, HNRNPH2, PMEL, LEPROTL1, PDCD11,
ATP5MK, POMC, HDGFL1, PCDH12, PDHX, CC2D1A, BRME1, ARHGAP19, URM1, GPATCH3, RNF113B, CLEC4A, HMGXB3, RPL29, CST7, GLRX3, TRIQK, MAB21L2, ARHGEF10L, SNX15, AREG, NUDT12, MCHR1, SESN3, SGK3,
SLPI, DCPS, CDH17, PPM1G, VCAM1, GRK5, TUBAL3, TMEM203, RPL26, KRT222, KRTAP16-1, ENDOV, PCDHA6, NUB1, NOC3L, STYK1, CXCL10, KCNA10, BUD31, ZNF285, AURKB, RNASE3, GIT2, MT1E, PPP4C,
INTS4, TUB, HIRIP3, CCNT2, CNRIP1, NUFIP1, GPALPP1, LTA, POLR1D, TMUB2, ACOT6, EDNRA, NOP53, DCAF7, THAP5, PNPLA8, TBC1D10C, GSTM5, FGFBP1, GIMD1, RPL30, TMEM276-ZFTRAF1, GGA1, OOSP4A, SRRM2,
NME1-NME2, TAFA4, ACSS3, DCTD, RNASE2, SEC22B, C4BPA, UBALD2, CDCA5, LRIG3, AFTPH, SLCO1B3, PHRF1, PARPBP, NUP37, IGFLR1, CCT6B, KANSL2, AMY1A, MIGA2, HFM1, ITPKB, SLC35F5, FRS3, TOMM6,
MTRF1L, SUPT20HL2, GMNN, OR56A4, ING1, RTL8A, NRK, DCAF8L2, SLC25A21, UGP2, ADD1, ROBO4, FAM110A, ADAMTSL1, ERC1, SLC35H1, NPRL2, CYB561D2, GATD3, STIM1, PLAAT2, SLC24A5, HAO1, MALSU1, BBIP1,
MOAP1, LYSET, SEPTIN2, BICD2, DNAJC28, LCE3C, PDHA1, MOB1B, GCA, EPCAM, TMSB4X, PLEKHS1, OR5T3, ZKSCAN2, TMSB15C, ODAM, TINAGL1, ZNF136, BEX2, UTS2, LTA4H, MAP4K4, OPA3, TMEM258, SLFN12,
FKBP1A, NANOS2, CCDC83, GOLGB1, GLIPR1L1, OAZ2, KEL, H2AC19, KIF26A, OR4F3, RFTN2, CIMAP1A, SV2C, NCAPG, DCAF16, IFNA6, AAMP, OR2A4, TLK1, ASB12, OR4N4, OR4N4C, SPTSSA, NOL11, PLK4,
CST9, OR5K3, ZDHHC2, BEST1, PDZD2, FBXO28, FEM1C, FHIP2B, TWF1, RNF31, AKR1C1, SPATA9, TEX261, ZNF260, TUBG1, NBEAL2, OSBPL8, LONP1, QRFP, MIGA1, MND1, FAM90A1, HOXA1, ABHD17A, CCDC117,
SLC22A2, DNAAF6, ITM2B, VPS13C, S100A5, DIRAS2, VPS72, RPL13A, KCNJ13, CA13, SPRY3, ZNF512, RAB41, ARF4, NIFK, NOX5, OR4A47, MRPL24, TRAF1, PROC, FNDC9, C3AR1, CSNK1E, WASHC1, PSMB6,
CRTC3, TUFM, SH2B1, MYCBP2, GNPDA1, NIPAL1, OR9Q2, CCDC190, NECTIN4, CENPW, CHIA, NIPBL, ACER1, PLB1, GOLM2, TAS2R31, TLR1, TLR6, KLHL30, SV2B, COL6A5, RAB14, SLC25A2, ZBTB12, NME7,
BLZF1, DEPTOR, TRMT6, AVPR1A, PCDHB5, KRT32, AIG1, DPY19L2, PP2D1, ASB7, OR1S2, NDUFB9, DNAAF9, BPNT1, GCSAML, CR2, PLEKHD1, PTS, DCAF4L2, TPGS1, TRAK1, SSX3, CYSLTR2, EXOC2, FBXL19,
JMJD4, CWC22, POLR1E, KLRB1, AOX1, PLXNA2, KSR2, PRR20G, STEEP1, YARS2, KRTAP20-1, CHRNA5, COIL, EYS, EYA4, CLEC1B, HNRNPD, CA6, AAAS, EOGT, GSTA4, WDR5, SETDB2, ASB15, SERTAD1,
SCNN1B, MGAT5, CLDN23, STRN, DYSF, DOC2A, MAPK8IP3, RFPL3, TFIP11, PRP4K, SEMA3E, HNRNPA1, GLRX, SIRPB2, LIN7C, LYAR, SLC1A5, BLOC1S4, KRTAP2-2, GLOD4, MRM3, SNX10, TPRG1L, CCDC42, GPAT2,
OCRL, OPN1MW3, CEP295NL, COA4, TRA2A, ZNF514, NMUR2, ZNF521, CD1E, TSACC, PRKAR2B, SNRPA, DMAC1, OR2AG1, DEPDC5, ZNHIT1, SUPT7L, NT5C1B-RDH14, MKRN3, ZNF407, CHST7, ALG10B, GTF2H2, VPS25, GRPEL2,
THAP10, DMAP1, PAXX, SNX14, RABGEF1, INO80B, TIMMDC1, FAT4, ZNF317, CCT8, ZNF581, ZNF580, COPS2, GALK2, USPL1, BRCC3, PNPLA4, LLPH, BNIP2, APPBP2, MSMO1, CTNNA3, SKP1, SERPINA2, RCC1L,
B9D1, NOD1, PAFAH1B2, TRAPPC10, BAZ1B, MAGEB6, SSU72L5, MAST2, ARHGEF9, HGD, ZNF593, NUP54, ZSWIM8, ARIH2, ARMCX3, SIRPD, ARMCX5, ETV4, CUL4B, FAM114A2, MFAP3, HSP90B1, CLN8, RNASET2, PVALEF,
KIRREL2, FURIN, GAR1, PRB4, PLA2G4A, SERPINI2, DZIP3, CIP2A, FRS2, USP21, FSD2, EFCAB5, BICDL1, PPP1R35, CFAP298, CFAP298-TCP10L, PHLDA2, TIGD1, EIF4E2, NEXN, CZIB, TNFAIP1, IFT20, AVPR1B, PPIP5K2,
GIN1, ST3GAL5, TANGO2, EFCAB6, CLEC3B, PCDHA8, THAP7, PRPF4, CDC26, PSD2, SPRED1, ZNF599, SNX16, PLEKHA6, PCDHB14, DYNLT2, CXCL13, PRDX2, KLHL34, NFS1, NOM1, WNK1, CCDC110, CLEC2A, PLCB1,
MINDY4B, MAT2B, AKT1S1, IFT54, TRIM22, MMP12, EPN1, PRR12, KBTBD11, ZNF513, GPR146, SV2A, LHFPL2, MRPL30, EHD1, RLIM, NOSTRIN, TM9SF3, EXOSC4, IMMT, ATAD3A, MRPL16, STAM2, DNAJC18, ARL10,
ACLY, ODAD4, ARHGEF6, TMEM147, PTPRK, VMA21, HYLS1, DPH6, BCAT1, TSBP1, ANTXR1, SPATA6, PLCXD1, CEP70, NEK4, LMO2, GABRA4, PHF3, BNIP3, NKX2-3, NME9, TBC1D13, ZNF747, MTG2, UNC50,
COA5, PRR5-ARHGAP8, ITGB1BP1, CPSF3, TIMCC, CLCN6, MTHFR, SPATA31A1, SPATA31A7, SPATA31A5, ZNF461, POU2AF2, TESK1, LPL, GCHFR, SLC25A32, ABCB1, LINC02762, DERL2, GSPT2, C1QTNF3, NKAPL, XAGE2, XPO6, PDE8A,
BMP4, FITM2, OR10J5, RAD23A, ZDHHC13, INVS, CCNE1, AHSA1, HLF, IL36A, EXOSC3, TRAPPC2L, SLC25A38, ARHGEF3, SSU72L3, CHRDL1, HMMR, NUDCD2, IFIT3, KRTAP5-7, WDR83OS, ING4, NDUFA2, MAGEC1, ZBED8L,
ITGA2B, USP17L10, TDO2, HOXD3, ZNF501, MYOZ1, ITPRIP, STIL, NUDT6, PAPOLB, ATE1, PRPSAP2, H3-4, GTF2A2, OR5D18, EPS8, CENPVL1, ADD3, KAZN, DEFB125, TSPAN18, WDR36, TAF1L, HPS3, RABGAP1,
OR52E6, CDK14, ITPRID1, COG4, ZFYVE27, TIRAP, TMED5, CCDC18, OGG1, ADPRM, DCTN3, TRMT10A, MTTP, KAT7, KCNAB2, EXT2, LRRN1, KRTAP3-3, TRPC6, TMEM161B, LRP10, PEA15, AOPEP, CLDN20, ZNF593OS,
PGAP1, SMOC1, GIMAP6, CHCHD4, TMEM43, TSG101, IRAK4, PUS7L, SLC10A1, TRIM16, ASTN1, COX7A1, TRIM32, ZNF578, ZNF202, ST3GAL2, MOB4, ZNF229, RPRD1A, ASB6, OR4P4, ZFAND6, NHLRC1, EREG, OGDH,
FASTK, NWD2, MRPS23, EPHB3, ZNF460, PNISR, DUSP21, COL1A2, ADAMDEC1, RNF128, EFR3B, SLC61A1, VDAC2, ACCSL, DYNC1I2, FAM180A, TRUB1, HMBOX1, INTS9, GALNT14, NIPAL3, TRIP4, RHOBTB2, CBLN2, DHX15,
VPREB3, PFDN6, TACR3, KRT84, PLIN4, MDM4, FOXB1, EXOC1, ATXN3L, GOLGA2, ABCB6, S100A13, SHROOM3, SEC24C, MAP3K3, SLC5A8, ZBTB43, ISLR2, EMC4, PIK3R4, USP28, RPP21, PLPPR3, SH3BP5, CD177,
PPEF1, GJA10, BBLN, PNMA3, DAXX, OR5W2, SLC25A16, CA1, UBXN6, KHNYN, DFFA, PEX14, ZNG1A, KCNG4, ALKBH5, NPY2R, GPR55, DDX20, AQR, TADA1, DDX10, RAPGEF5, SENP7, RBM19, ZNF341,
OR8B12, ERCC4, SAXO1, RRAGA, ADAT3, SCAMP4, GNAL, LARP7, SERPINA3, NR1D1, TNFRSF10C, DYNLRB1, KYNU, SERPINE1, ACIN1, SEC22A, SYT3, TSPAN3, ZNF112, OXSR1, PPP1R27, IL17F, TNFAIP3, MSN, NCAPH,
BOD1, EBF4, PTRH2, PSEN1, ST6GAL2, COX14, SDF2, ODF4, UBQLNL, IKBKE, PSRC1, ABLIM1, PYROXD1, ATP6V1H, PDIA4, SPMIP10, TMEM230, TMPRSS11B, ZFP41, MYH11, TCOF1, DDHD1, EXOC6B, PRSS27, SOX30,
TP53, CCDC61, RIPPLY3, USP53, EYA3, WDR1, WDR12, FRG2C, SOCS5, SLC5A4, FABP2, ZNF256, CCNB3, DES, COL4A6, IL37, RO60, MS4A3, CLEC4D, ZNF706, GTF3C6, RPS6KB2, RSL24D1, NTF3, MEF2D,
SPATA17, SEC14L1, RTF1, VPS4B, RHOQ, PRRC2C, SNAP23, ZNF106, UBE2V1, CLRN3, CLIC2, GMPS, ALS2, SCN8A, KTI12, USP6, TIGD6, SFTA2, TBC1D5, CCNL2, NUDT13, OGT, AJUBA, PPP2R3C, GNAO1,
TREML4, LRRN4CL, SLC27A4, ACP2, SH3BGRL, SCARA3, LEAP2, FAAH2, ZNF821, DXO, STARD3, MRPL20, TMEM61, DHCR24, FBXO27, MIS18A, DDIT3, EFCAB13, NUBP2, KIF23, ZNF213, SFXN3, SLC29A1, CAMSAP2, OR2AK2,
ADAD1, CELA2B, HSD3B1, SPINT4, PCDHB6, SMR3A, PA2G4, GNLY, DEPDC7, OR13C9, IRF9, CWC27, RPS6, SNRPG, BMPER, RPL5, NLRP4, NLRP11, RTL5, UTS2B, STEAP2, FGF10, HBD, CDC42EP3, PAICS,
LRRC43, RORB, CSNK1G2, SHROOM4, KRABD4, HPS6, GDAP1L1, CEP95, MITF, RORA, DPYS, TARS1, SECISBP2L, ADGRL3, CD34, MIDEAS, MMP19, MAPK11, AZIN2, ZCCHC9, NAV2, SLC25A24, FAM47C, SLC33A1, CDK13,
SLC4A11, OR4A5, PHB2, EMG1, REP15, RPLP0, MRPL51, NCAPD2, CIART, OR8D4, DDR2, DEDD, RUBCNL, UGT3A2, USF1, MRPL10, LRRC46, HNRNPF, ZER1, ARID3B, ACOT8, ZSWIM3, ZNF607, PLEKHG1, VRTN,
ABCD4, LAMC2, STAG3, NANOGP8, SEMA6D, PPP4R4, SEC61B, ARHGAP42, OCIAD2, TRABD2A, ZRANB2, PYCR2, RRP8, ILK, NR0B2, ATXN2, SF3A3, OR2G6, ATXN7L3B, TEX101, DNMBP, ZNF836, ZNF227, MC2R, FOXRED1,
SRPRA, EP300, NSUN6, PGAP4, UVRAG, LAMTOR4, RPL31, STK40, CTU1, HSD17B8, MRPS26, TMEM233, TMEM253, ISYNA1, COMMD8, LUC7L2, OTOF, HPCA, ZFP30, CSNK2A2, BPY2C, HCK, RSBN1L, UVSSA, ADNP,
SLC4A2, SHOX2, POLR3GL, ANKRD34A, CPT2, ZFP69B, UQCRC2, KCTD6, NOL10, FAM47B, SARS2, KRT3, CYP2A6, AFF2, SACK1G, OR1L1, OR10W1, CSF3, HDHD2, ARFGAP3, KAT2B, FBXO32, TBX2, PDHB, KIF4A,
BCL2L2-PABPN1, BAAT, POMGNT1, GCNA, MMS19, UBTD1, RAD54L, NWD1, FUCA2, TXK, PGLYRP3, VWA7, CC2D2A, BTBD16, NT5DC1, CD2BP2, CCDC32, KDELR2, ARL4A, SLC22A3, RPE, RPF1, MCRIP2, SULT1A1, DNAJC25,
DNAJC25-GNG10, MARCHF5, HOXA10, HOXA10-HOXA9, DEPDC1, CMTM5, NCF4, ARF3, NDUFB4, IGF2BP2, NUP107, ZKSCAN8, DNAJC13, OR9K2, SH3RF2, GRXCR2, SPON2, PCDHB12, FGF7, ALG9, AUH, SAMD8, AKAP9, CDYL, FAM32A,
OR2L13, SLC44A5, MIB2, DCTN5, PALB2, CXCL8, STYXL1, PARP6, GFM1, CAPN10, ERLIN1, GABRB2, EEF2KMT, MYO10, MCPH1, PCDHA10, SRSF5, MROH8, EIF4A1, KIAA1549L, DYRK1A, THEMIS, RAB11FIP5, MOCOS, RHEBL1,
TFDP3, SPESP1, MS4A5, ASPHD1, FMR1, SLC26A9, MYO1F, RPS20, ZNF782, FAM174A, PLAT, IVNS1ABP, OR1L6, SNRPD2, DHX34, STIMATE, STIMATE-MUSTN1, ATG10, RNF17, ZNF417, UHRF1, ARRDC5, SSR2, MEGF10, EIF3G,
NMUR1, ZNF518B, MYOM2, PALS2, TTC1, NFYC, CCDC30, TRH, PRSS50, CTHRC1, CENPK, PPWD1, RBMXL3, USP17L13, HTR3D, NAA30, ISOC1, PYURF, PIGY, CDH2, KRTAP8-1, GPR137, SIPA1L3, ATP1A4, TRIM49D2,
NELFE, PCNP, OR51I2, KCNIP1, DUSP12, PPP1R2B, LTO1, ABI2, PSMD4, RIC3, CYBRD1, FUZ, ZNF770, CYP2A7, PAQR9, NACC2, TCF23, EXOC4, CCT3, AFF1, BRK1, ZNF625, CUL1, SLC43A3, POPDC3,
SCFD2, ZNF132, SLC44A1, VIT, MYL4, PRPF38A, CORO7-PAM16, UGT1A8, UGT1A10, DDX59-AS1, MAGOHB, RGS7, KRABD2, ADAMTS1, TNRC6C, EMX2, PCBD1, ENOX1, SDCBP, CHMP4C, ARHGAP11B, ARHGAP11A-SCG5, HIPK1, NELFCD, DMRT1,
FBXO9, FAM47E-STBD1, APBB3, SLC35A4, SPATA4, SIRT1, RPIA, EIF2AK3, RERE, GATA6, CD72, SLC25A29, YWHAQ, ZNF316, OR2M7, PANK1, CYP1A1, AKR1B15, KRTAP20-4, NOLC1, ZNF562, DNM3, TTF2, EDEM1, NAGK,
MYO3B, RWDD3, ACR, MYL6, XCL2, ZCCHC7, SCAPER, PFKFB1, CPE, ACTBL2, SLIT3, VHLL, ZDHHC23, ULK4, SART3, MRPL37, CHCHD7, ZKSCAN7, ZNF396, PIRT, MAN2B1, WDR83, PDPK1, G0S2, PAIP2,
CCR7, PDCD2, FAR2, TEPSIN, DLG5, CYCS, STON1-GTF2A1L, KRTAP5-2, HHAT, PPP1R14C, OR10Q1, ITGA7, BLOC1S1, ABCF1, SLC29A3, MRPL1, GABRA3, STK31, PPFIA2, CRYBG3, MARK4, GJA5, CCDC194, XAGE1A, MOB2,
LPIN1, CT45A5, ZNF138, RBBP5, HOXD8, DECR2, CHERP, LCE6A, LRP12, SYNE3, HCRT, ZNF133, AHCYL1, CYP27B1, RHOBTB3, ZNF780A, OR6C68, USH1C, OLIG2, MUS81, KLC1, BAG5, FUBP3, DPH2, TMEM234,
FZD9, LRCH4, PCDHGB2, SHF, SMCR8, UBE2N, IL5RA, ADAMTS3, SRP19, GSTZ1, POMT2, YWHAB, LINGO2, SCTR, ANKRD22, BLNK, SEMA3B, MBNL1, CD2AP, TARBP2, STK10, SLC37A1, CD1C, GALNT3, NUDC,
OR10Z1, CCNJ, OR4D6, P2RY1, KMT2B, DAO, CCNI, PRDM15, CELF2, CCDC122, ELP4, IMMP1L, KRABD1, OR2M4, SPG7, ERN2, TINAG, ZBTB22, ZHX2, NFATC2IP, HINFP, SPDYA, FAM163A, CPXCR1, MAB21L3,
ATOH7, CHPF2, FBXL13, ARMC10, GNAI3, ANXA4, CYP4F11, CDHR2, SVOPL, HCAR3, OR4A16, GABRP, NDUFS4, PTPRC, PCNX1, RNF6, DTX3, FUT8, ADAM12, ITGB5, GAL3ST1, TMEM252, OR1J1, WNT5B, AHR,
PICALM, POU2F3, FLOT2, OR8H3, NPFFR2, FAM3A, OR6C2, ZNF800, RAB39B, NOAZFP, TMEM220, SELPLG, ZNF750, BCL2L11, DYRK4, TPTE2, TMSB4Y, FABP9, DYNLL2, ANKMY2, ANAPC7, PRLR, MSANTD2, CHST11, CLCN7,
RBM25, DDX3X, BRINP1, CDY1, SLC17A1, RESF1, PRRG2, KRTAP20-2, DCAF8L1, PFN2, ZNF311, GPR61, OR7D2, DYDC2, CARD16, TMEM9B, VWA2, RGS18, HLA-DQB2, CRYGC, LRPPRC, UQCRFS1, BMP3, D2HGDH, SUCLG1,
CPXM2, NBR1, BRCA1, OR52W1, PADI1, CDH6, ODAD1, GTF2IRD1, ADAMTSL3, SNRPF, RAD51C, CCDC186, HMGCR, CYP4Z1, MRPS35, PTP4A1, CD33, SPTLC3, FAM153A, GTF3C5, CDADC1, VRK3, NUTM2E, CCDC160, PRICKLE1,
DHX36, CLN3, SPATA32, ETNK1, BTN3A1, SAMD9, DNA2, B3GNT4, SAMD5, SLC49A3, TOMM7, HOXA6, MTHFD2L, ZNF707, ZBTB1, ZNF70, TEX13B, FAM120C, FOXJ3, OST4, PIP5K1B, OR56B2, HNRNPK, CEP152, EIF4A3,
CDC20, SPTLC1, MCUB, OSBPL6, H2AB1, H2AB2, AQP4, FERD3L, TAS2R10, HLA-DMA, TTC16, CLDN8, FARSB, ZC3H18, COMMD4, GPAT3, DHDDS, CEP350, MEF2C, POLR2M, TAF13, CLPTM1L, KDM5D, LDLRAD2, ZNF48,
CXADR, TUBB8, TUBB8B, DLC1, TDRKH, HCN3, SFT2D1, MFSD1, TNPO3, CCDC86, MYLK3, DLL1, NUP50, SMARCAD1, MYCBP, PLEK2, MTR, SYMPK, RANBP17, IGHMBP2, MRPL21, RANBP3, COL25A1, HAS3, FAM78A,
EFNB3, KLLN, MLDHR, KRTCAP2, TRIM46, ZNF548, OLAH, TTK, PIK3R5, SDC2, SCAMP1, DACT1, GUCY2F, MAPKAP1, NANOS3, FRMPD4, TSPAN16, DEFB113, ECD, LRRC31, RASSF4, ONECUT1, KRTAP13-2, ATXN2L, CHRNB1,
MRPS21, CAMK1D, ZNF511, ADGRF3, SAP30BP, RECQL5, PRCC, CASP12, RAB13, CTBP1, ATP13A4, RARS1, ZNF414, SERPINB8, EXD3, NOXA1, METTL23, CD48, CYLD, FCER2, RNF19B, TDRD10, TMX4, SHE, TRPC4,
REELD1, EEF2K, KDM4C, ZMYM5, TIPRL, DPEP3, ETS2, PKMYT1, TIE1, CSP2, MTRFR, GRPEL1, TLR9, OR2T5, CCDC125, HYDIN, FBXW9, CARS2, ZNF708, SAMD4A, HNRNPCL4, H2BC3, SLC17A3, PCM1, GTSF1L,
VCY, VCX2, VCX3A, RIMKLA, PRPH2, CLEC3A, TSTD2, PRDM13, ZBED5, MYL3, GSTA5, FRMD7, RGL2, CIMIP2C, SLC37A3, TNS1-AS1, HS6ST2, TTC7A, SEC14L3, EVC2, DCAF4, ALAS2, H2AJ, PRPF38B, ANKRD18A,
GPD2, S100B, TIA1, DAAM1, SATB1, CCNL1, SULT1B1, RNF111, HERPUD2, NUDT16, RXFP3, CMKLR1, H2BC1, AKR1B10, CCER1, FAAP100, SPATA31A3, GPR180, SMOX, HPSE2, RNASEL, SDR42E1, DNAAF4, KRT8, NCOA4,
PSD4, MRS2, NEDD4L, NID2, KRTAP10-10, GALNT15, DDIAS, E2F2, ZFR, SORBS2, PARK7, AVEN, PLA2G12A, RBM42, SLC34A2, ZNF862, ERCC8, NRDE2, ZNF511-PRAP1, HMBS, KPNA3, RTCA, PROK2, KNOP1, SLC10A2,
ZNF808, LYRM9, FAM170A, OR10G4, FAM135A, LYRM2, ELF3, FADS2, NOL8, CFAP91, NYX, SURF6, TYRP1, SAT2, UBFD1, EARS2, TMEM141, IL6, RNF40, CABYR, EPHX2, SPNS2, MIEF2, ZNF583, TBXT,
ZBTB41, ICA1L, TANK, CCL4, TPPP3, EGLN1, STBD1, PRSS41, SMCO1, ADAM9, TM2D2, MYBPC1, ZNF561, ENO4, H3-3B, SAR1B, GNG2, WNT10A, CPLANE2, AP2A2, MEST, FBP1, DNAJC12, WFIKKN1, INPP4A,
CDCA3, DPH3, OXNAD1, PDZD11, DEFB134, DCUN1D5, MRPL48, DNAJB9, FAM209B, CLEC12B, LSM6, RAB30, MARCHF11, MNMIP1, RUMY3, F8A1, F8A2, IFI16, RPS6KA6, ENPP4, SLC12A5, SCNN1G, MOGAT1, RAB7B, PLPPR2,
CLDN5, DENR, TMEM214, DLGAP5, RETNLB, DPYSL5, ADO, PLSCR1, RGS5, NTSR1, CBX8, UQCRH, MKKS, YARS1, RERG, GPR152, FOXJ1, CABP4, RIBC2, SMC1B, CEP78, NDC1, UCN3, APBB2, DTX3L,
TIPARP, WDR46, ZNG1C, TMEM53, ARMH1, SBSPON, NR4A1AS, LIMCH1, PPIF, HSPA13, USP17L7, WAPL, PDPR, AKAP12, S100A12, WFDC1, RIPK2, DMWD, SNAI1, ZNF516, KRTAP1-3, DLG1, TMEM260, SSX7, DNAH9,
MYL9, MTHFD2, SACK1D, POU2F1, GLDC, IRS4, GZMA, GDNF, SLCO6A1, ITFG1, LY6G6F, LY6G6F-LY6G6D, FMNL3, CSTF2, DLGAP2, NDFIP2, YIPF6, CDR2, PTGES3L-AARSD1, PTGES3L, RUNDC1, SSX4B, PON3, ZNF354B, COX4I1,
DCTN6, G2E3, SIAH3, ETS1, TVP23B, POU2AF3, NFE2, COPZ1, CDKL4, WDR7, CSNK2A2IP, WNT8B, VAX1, PCTP, FKBP10, MPV17, P3H4, NTNG2, LTBP1, EXOC3L2, OR52E8, MRPS18C, SCAMP5, IFNA21, ACOT9

Gene list: HOXB2::ELK1
Link: https://jaspar.elixir.no/matrix/MA1957.1
